Gene set: restlessness
Species: Homo sapiens
Database: Harmonizome dataset HPO Gene-Disease Associations
Link: http://compbio.charite.de/hpoweb/showterm?id=HP:0000711
Set type: phenotype
Association: gene-phenotype associations by mapping disease genes to disease phenotypes
Measurement: association by data aggregation

Genes (20):
ADA2, AFF2, AMT, CACNA1A, CHMP2B, CLN8, GCSH, GLDC, GNAS, GRN, HSD17B10, IGF1R, KDM5C, PAK3, PDE11A, PRKAR1A, PRNP, SPAST, SUOX, TSEN54
